# prostaglandin F synthase activity

Organism: Canis lupus familiaris
Source: Gene Ontology annotations
Aspect: molecular function
Evidence codes: IEA electronic annotation

Catalysis of the reaction: NADP+ + prostaglandin F2alpha = H+ + NADPH + prostaglandin D2.

Genes annotated directly (1):
- PRXL2B (peroxiredoxin like 2B): enables, IEA

Identifier: GO:0047017
Parent terms: is a oxidoreductase activity, acting on the CH-OH group of donors, NAD or NADP as acceptor
